Organism: Danio rerio
Source: Alliance of Genome Resources disease annotations
Evidence codes: IEA electronic annotation

Associated genes (20):
- ace (angiotensin I converting enzyme (peptidyl-dipeptidase A) 1): implicated via orthology, IEA based on ACE (Hsa)
- agt (angiotensinogen): implicated via orthology, IEA based on AGT (Hsa)
- dchs1a (dachsous cadherin-related 1a): implicated via orthology, IEA based on DCHS1 (Hsa), Dchs1 (Mmu)
- dchs1b (dachsous cadherin-related 1b): implicated via orthology, IEA based on DCHS1 (Hsa), Dchs1 (Mmu)
- desma (desmin a): marker via orthology, IEA based on DES (Hsa)
- desmb (desmin b): marker via orthology, IEA based on DES (Hsa)
- dzip1 (DAZ interacting zinc finger protein 1): implicated via orthology, IEA based on DZIP1 (Hsa), Dzip1 (Mmu)
- fbn1 (fibrillin 1): implicated via orthology, IEA based on FBN1 (Hsa)
- flna (filamin A, alpha (actin binding protein 280)): implicated via orthology, IEA based on FLNA (Hsa)
- mhc1uba (major histocompatibility complex class I UBA): implicated via orthology, IEA based on HLA-B (Hsa)
- mhc1uma (major histocompatibility complex class I UMA): implicated via orthology, IEA based on HLA-B (Hsa)
- mhc1zba (major histocompatibility complex class I ZBA): implicated via orthology, IEA based on HLA-B (Hsa)
- mhc1zca (major histocompatibility complex class I ZCA): implicated via orthology, IEA based on HLA-B (Hsa)
- mhc1zda (major histocompatibility complex class I ZDA): implicated via orthology, IEA based on HLA-B (Hsa)
- mhc1zea (major histocompatibility complex class I ZEA): implicated via orthology, IEA based on HLA-B (Hsa)
- mhc1zfa (major histocompatibility complex class I ZFA): implicated via orthology, IEA based on HLA-B (Hsa)
- mhc1zja (major histocompatibility complex class I ZJA): implicated via orthology, IEA based on HLA-B (Hsa)
- plaua (plasminogen activator, urokinase a): implicated via orthology, IEA based on PLAU (Hsa)
- plaub (plasminogen activator, urokinase b): implicated via orthology, IEA based on PLAU (Hsa)
- tshr (thyroid stimulating hormone receptor): implicated via orthology, IEA based on TSHR (Hsa)

Further genes annotated to more specific terms (1):
sh3pxd2b

Disease: mitral valve prolapse
A mitral valve disease where one or both of the cusps of the mitral valve bulge or collapse backward in the left atrium during systole.
Identifier: DOID:988
Synonyms: Barlow's syndrome; Barlow syndrome; click murmur syndrome; click-murmur syndromes; floppy mitral valve; floppy mitral valves
Parent terms: is a mitral valve disease; is a Heart Valve Prolapse
Child terms with annotated genes: X-linked cardiac valvular dysplasia (1); Frank-Ter Haar syndrome (1)
